# MP:0001539 decreased caudal vertebrae number

Organism: Mus musculus
Source: Enrichr library MGI Mammalian Phenotype 2017
Set type: genes associated with a phenotype

Genes (61):
Gdf11 Wnt3a Yju2 Ap4e1 Hsp90aa1 Fgf3 Axin1 Aff3 Zbtb16 Alg10 Hmga1 T Rbp4 Trappc10 Panx2 Cnot4 Ccl8 Duoxa2 Noto Dact1 Dusp4 Twsg1 Secisbp2 Mid1ip1 Trappc9
Rps7 Coa5 Tcf4 Fgfr1 Pfkfb4 ZNF275 Lypd6b Ggnbp2 Dctn1 Brd7 Slc29a1 Rpl38 Ccdc33 Pex3 Plod1 Sfn Zmynd8 Atp5f1b Zic3 Ndc1 Rpl24 Zhx3 Slc25a3 Il20ra Ppp3r2
Wnt10a Lfng Atp6v1d Gtf2b Nmur1 Inka2 Nr1d1 Sh3gl2 Nrarp Mta1 Greb1
